Organism: Homo sapiens
Source: DGIdb

Targets (4):
- AURKA (aurora kinase A): inhibitor; GuideToPharmacology
- MAPKAPK5 (MAPK activated protein kinase 5): inhibitor; GuideToPharmacology
- MAPKAPK2 (MAPK activated protein kinase 2): inhibitor; GuideToPharmacology
- MET (MET proto-oncogene, receptor tyrosine kinase): inhibitor; GuideToPharmacology

Compound: COMPOUND 16 [PMID: 18945615]
